monoatomic ion channel complex (GO:0034702)
Mus musculus, miEAA, GO Annotations indirect mature

microRNAs (7):
mmu-miR-129-5p mmu-miR-1964-5p mmu-miR-3110-5p mmu-miR-3470a mmu-miR-466l-3p mmu-miR-5110 mmu-miR-5125
